microRNA set: positive regulation of cellular extravasation (GO:0002693)
Species: Homo sapiens
Database: miEAA, GO Annotations indirect mature

microRNAs (82):
- hsa-miR-1-3p
- hsa-miR-1228-5p
- hsa-miR-124-3p
- hsa-miR-1255a
- hsa-miR-1255b-5p
- hsa-miR-1256
- hsa-miR-1287-5p
- hsa-miR-139-3p
- hsa-miR-141-5p
- hsa-miR-146a-5p
- hsa-miR-155-5p
- hsa-miR-17-3p
- hsa-miR-17-5p
- hsa-miR-21-5p
- hsa-miR-221-3p
- hsa-miR-222-3p
- hsa-miR-2467-5p
- hsa-miR-296-3p
- hsa-miR-31-5p
- hsa-miR-3135b
- hsa-miR-3157-5p
- hsa-miR-3186-3p
- hsa-miR-3188
- hsa-miR-3194-5p
- hsa-miR-32-5p
- hsa-miR-324-3p
- hsa-miR-329-3p
- hsa-miR-335-5p
- hsa-miR-33b-3p
- hsa-miR-340-5p
- hsa-miR-34a-3p
- hsa-miR-362-3p
- hsa-miR-3667-3p
- hsa-miR-3692-5p
- hsa-miR-3941
- hsa-miR-3975
- hsa-miR-4269
- hsa-miR-4287
- hsa-miR-4514
- hsa-miR-4643
- hsa-miR-4649-5p
- hsa-miR-466
- hsa-miR-4685-3p
- hsa-miR-4690-3p
- hsa-miR-4691-3p
- hsa-miR-4692
- hsa-miR-4706
- hsa-miR-4781-5p
- hsa-miR-4789-3p
- hsa-miR-485-5p
- hsa-miR-486-3p
- hsa-miR-503-3p
- hsa-miR-515-3p
- hsa-miR-519d-3p
- hsa-miR-519e-3p
- hsa-miR-551b-5p
- hsa-miR-5685
- hsa-miR-587
- hsa-miR-603
- hsa-miR-6715b-5p
- hsa-miR-6721-5p
- hsa-miR-6729-5p
- hsa-miR-6734-3p
- hsa-miR-6778-3p
- hsa-miR-6791-3p
- hsa-miR-6808-5p
- hsa-miR-6825-5p
- hsa-miR-6829-3p
- hsa-miR-6836-3p
- hsa-miR-6858-3p
- hsa-miR-6861-5p
- hsa-miR-6868-3p
- hsa-miR-6884-5p
- hsa-miR-6893-5p
- hsa-miR-7106-5p
- hsa-miR-766-5p
- hsa-miR-8485
- hsa-miR-92a-3p
- hsa-miR-92b-3p
- hsa-miR-93-5p
- hsa-miR-940
- hsa-miR-98-5p
